Organism: Schizosaccharomyces pombe
Source: Gene Ontology annotations
Aspect: molecular function
Evidence codes: IBA biological aspect of ancestor; IEA electronic annotation; IMP mutant phenotype

Genes annotated directly (1):
- gcs1: enables, IMP PMID:8619315; IEA; IBA

GO term: glutamate-cysteine ligase activity
Catalysis of the reaction: L-cysteine + L-glutamate + ATP = L-gamma-glutamyl-L-cysteine + ADP + 2 H+ + phosphate.
Identifier: GO:0004357
Parent terms: is a acid-amino acid ligase activity
